Disease: Acute Myeloid Leukemia, M1
Species: Homo sapiens
Database: DisGeNET, all sources
UMLS: C0026998
Class: Neoplastic Process

Score 0.3 or more (125):
FLT3, NPM1, IDH1, KIT, KMT2A, MYH11, CBFB, CD33, CEBPA, GATA2, IDH2, MYC, ADCY7, ANXA2, ANXA4, ANXA5, ANXA6, FAS, AQP9, ATP1B1, BCL2, CAPG, CAPN2, CASP7, RUNX1,
RUNX1T1, RUNX3, CCND2, CD9, CD44, CDK6, CEBPD, CNR2, CSF1R, CSF2, CSF3, CST3, CTNNA1, CTSH, CTSZ, DAPK1, DHX15, DNMT3A, LPAR1, EIF4EBP1, ENO2, EPHX1, ERG, ETV6, MECOM,
FHL2, FOXO1, GFI1, GTF2I, H1-0, H1-2, HGF, HOXA9, HSPB1, ID2, JAK2, KRAS, LPP, LYL1, MET, MLF1, MN1, MX1, NF1, NRAS, NTRK3, NUP98, PDE4B, POU4F1, PTPN11,
PVR, NECTIN2, RGS2, S100A8, S100A10, SGK1, SH3GL1, SPARC, SPI1, STAT3, SVIL, TCEA2, TERT, TRH, TRIO, TSC2, TUBB2A, WT1, PXDN, NUP214, MLLT10, PICALM, ASMTL, TNFSF10, INPP4B,
DLEU2, SYNGR1, RASGRP1, IFI30, GAS2L1, SEPTIN9, EHMT2, PIM2, PSIP1, VSIG4, CHIC2, EHD3, ZBTB7A, CHMP5, FXYD6, ASXL2, ENAH, KMT2C, BACH2, NSD1, BAALC, VOPP1, SPRY4, AGRN, MALAT1

Score 0.1 to 0.3 (1):
TP53

Score below 0.1, mostly text-mined (12):
CD14, CD34, FANCB, FUT4, HOXC5, MPO, ABCB1, PML, TBC1D9, MIR155, MIR223, ALL1
